Disease: cutaneous mastocytosis
Species: Mus musculus
Database: Rat Genome Database disease ontology annotations
Description: Skin lesions due to abnormal infiltration of MAST CELLS. Cutaneous mastocytosis is confined to the skin without the involvement of other tissues or organs, and is mostly found in children. The three major variants are: URTICARIA PIGMENTOSA; diffuse cutaneous mastocytosis; and SOLITARY MASTOCYTOMA OF SKIN.
Identifier: DOID:3663
Synonyms: bullous mastocytoses; bullous mastocytosis; CM; Cutaneous Mastocytoses; skin mastocytoses; skin mastocytosis
Parent terms: is a mastocytosis
Child terms with annotated genes: urticaria pigmentosa (1); diffuse cutaneous mastocytosis (1)
Evidence codes: EXP inferred from experiment; ISO sequence orthology

Genes annotated directly (2):
- Kit (Kit proto-oncogene receptor tyrosine kinase): ISO from ClinVar PMID:10554798
- Kitl (kit ligand): EXP from CTD PMID:20559008
